RPS2
Saccharomyces cerevisiae, YeastEnrichr library PPI Hubs BioGRID 2018

Set type: interaction partners of the named gene

Genes (67):
ASC1, BFR1, BRE5, CDC28, CLA4, CPR6, CTK1, DHH1, DSN1, EFG1, ESF1, ESF2, GIS2, HCR1, HMT1, HSP82, LAS1, LSG1, LTV1, MPP10, MRT4, NAB2, NAF1, NOC4, NOP15,
NPL3, ORC1, OTU1, PHO4, PRP19, PUF2, PUF3, RIO2, RLP7, RPB3, RPC82, RPG1, RPL16A, RPL25, RPN1, RPN10, RPN11, RPS3, RPT5, RQC1, RRB1, RTT102, RVB1, RVB2, SAM50,
SBP1, SCP160, SEG1, SKI8, SNF2, SPB4, SSB2, STM1, TIF4631, TMA108, TMA46, TOM1, UBP3, URB1, VAM6, VID24, VID30
